# monoacylglycerol biosynthetic process

Organism: Homo sapiens
Source: Gene Ontology annotations
Aspect: biological process
Evidence codes: IDA direct assay; IEA electronic annotation

The chemical reactions and pathways resulting in the formation of monoacylglycerol, any ester of glycerol in which any one of its hydroxyl groups has been acylated with a fatty acid, the other being non-esterified.

Genes annotated directly (7):
- AWAT2 (acyl-CoA wax alcohol acyltransferase 2): involved in, IDA PMID:28420705
- DGAT1 (diacylglycerol O-acyltransferase 1): involved in, IDA PMID:28420705; IEA
- DGAT2 (diacylglycerol O-acyltransferase 2): involved in, IDA PMID:28420705
- DGAT2L6 (diacylglycerol O-acyltransferase 2 like 6): involved in, IDA PMID:28420705
- MOGAT2 (monoacylglycerol O-acyltransferase 2): involved in, IDA PMID:28420705
- MOGAT3 (monoacylglycerol O-acyltransferase 3): involved in, IDA PMID:28420705
- PLA2G4A (phospholipase A2 group IVA): involved in, IDA PMID:7794891

Identifier: GO:0006640
Synonyms: monoacylglycerol anabolism; monoacylglycerol biosynthesis; monoacylglycerol formation; monoacylglycerol synthesis; monoglyceride biosynthesis; monoglyceride biosynthetic process
Parent terms: is a monoacylglycerol metabolic process; is a acylglycerol biosynthetic process
